Organism: Homo sapiens
Source: Alliance of Genome Resources disease annotations
Evidence codes: IAGP association of genotype and phenotype

Associated genes (1):
- NR2E3 (nuclear receptor subfamily 2 group E member 3): implicated, IAGP

Disease: enhanced S-cone syndrome 1
A retinal disease that is characterized by increased sensitivity to blue light; perception of blue light is mediated by what is normally the least populous cone photoreceptor subtype, the S (short wavelength, blue) cones and suffer visual loss, with night blindness occurring from early in life, varying degrees of L (long, red)- and M (middle, green)-cone vision, and retinal degeneration that has material basis in homozygous or compound heterozygous mutation in the nuclear receptor gene NR2E3 on chromosome 15q23.
Identifier: DOID:0061231
Synonyms: ESCS1
Parent terms: is a enhanced S-cone syndrome
